Structure: NaK ionocyte
Species: Danio rerio
Database: Alliance of Genome Resources curated wild-type expression
Description: Integument ionocyte rich in Na,K-ATPase.
Identifier: ZFA:0005326
Parent terms: is a integument ionocyte; part of integument
Aspect: zebrafish anatomy

Genes expressed here (11):
- aqp1a.1 (aquaporin 1 (Colton blood group) a, tandem duplicate 1): (Larval:Protruding-mouth, RNA in situ) PMID:26287615
- atp1b1b (ATPase Na+/K+ transporting subunit beta 1b): (Pharyngula:Prim-5, RNA in situ) PMID:35325106; (Pharyngula:Prim-5, RNA in situ) PMID:17555741; 2 more
- atp6v1aa (ATPase H+ transporting V1 subunit Aa): (Larval:Protruding-mouth, RNA in situ) PMID:21104292
- atp6v1ab (ATPase H+ transporting V1 subunit Ab): (Larval:Protruding-mouth, immunohistochemistry) PMID:24205060; (Larval:Day 4, immunohistochemistry) PMID:24205060; 2 more
- foxi3a (forkhead box I3a): (Pharyngula:Prim-5, RNA in situ) PMID:26726070
- foxi3b (forkhead box I3b): (Pharyngula:Prim-5, RNA in situ) PMID:26726070
- fxyd11 (FXYD domain containing ion transport regulator 11): (Adult, immunohistochemistry) PMID:21423371; (Hatching:Long-pec, immunohistochemistry) PMID:21423371
- igfbp5a (insulin like growth factor binding protein 5a): (Larval:Day 5, RNA in situ) PMID:28515443
- slc12a10.2 (solute carrier family 12 member 10, tandem duplicate 2): (Larval:Protruding-mouth, RNA in situ) PMID:21104292
- trpv6 (transient receptor potential cation channel, subfamily V, member 6): (Larval:Day 5, RNA in situ) PMID:28515443; (Larval:Protruding-mouth, RNA in situ) PMID:21104292
- vdra (vitamin D receptor a): (Adult, RNA in situ) PMID:23029160
